mitotic intra-S DNA damage checkpoint signaling
Homo sapiens, Gene Ontology annotations

A mitotic cell cycle checkpoint that slows DNA synthesis in response to DNA damage by the prevention of new origin firing and the stabilization of slow replication fork progression.

Identifier: GO:0031573
Synonyms: intra-S DNA damage checkpoint; mitotic intra-S DNA damage checkpoint; signal transduction involved in intra-S DNA damage checkpoint
Parent terms: is a mitotic DNA damage checkpoint signaling
Aspect: biological process
Evidence codes: IBA biological aspect of ancestor; IDA direct assay; IMP mutant phenotype; NAS non-traceable author statement; TAS traceable author statement

Genes annotated directly (9):
- ATF2 (activating transcription factor 2): involved in, IMP PMID:15916964
- CDC7 (cell division cycle 7): involved in, NAS PMID:38865090
- CHEK2 (checkpoint kinase 2): involved in, IMP PMID:11298456
- DBF4 (DBF4-CDC7 kinase regulatory subunit): involved in, NAS PMID:38865090
- MDC1 (mediator of DNA damage checkpoint 1): involved in, TAS PMID:17577209
- NEK11 (NIMA related kinase 11): involved in, IDA PMID:15161910; IBA
- RAD17 (RAD17 checkpoint clamp loader component): involved in, IMP PMID:15538388; IBA
- TIMELESS (timeless circadian regulator): involved in, IDA PMID:17102137
- TIPIN (TIMELESS interacting protein): involved in, IDA PMID:17102137; IMP PMID:17102137

Genes annotated directly: involved in, IBA (9):
EME1, EME2, FANCD2, HUS1, HUS1B, MRE11, MUS81, RAD9A, RAD9B

Complexes and other annotated entities (2):
- DBF4-dependent CDC7 kinase complex: involved in, NAS PMID:38865090
- Replication fork protection complex: involved in, IDA PMID:17102137
